Set: pgd
Species: Homo sapiens
Database: Harmonizome dataset GeneRIF Biological Term Annotations
Description: phosphogluconate dehydrogenase. 6-phosphogluconate dehydrogenase is the second dehydrogenase in the pentose phosphate shunt. Deficiency of this enzyme is generally asymptomatic, and the inheritance of this disorder is autosomal dominant. Hemolysis results from combined deficiency of 6-phosphogluconate dehydrogenase and 6-phosphogluconolactonase suggesting a synergism of the two enzymopathies. Several transcript variants encoding different isoforms have been found for this gene. [provided by RefSeq, Jan 2015] (NCBI Entrez Gene Database, 5226)
Set type: biological term
Association: gene-biological term associations from literature-supported statements describing functions of genes
Measurement: association by literature curation

Genes (11):
PTGDR, PTGDR2, HBB, GJB2, PTGDS, PGD, ANGPT2, HIF1A, PTGS1, BRCA1, BRCA2
